Set: cilium assembly (GO:0060271)
Species: Danio rerio
Database: FishEnrichr library GO Biological Process GeneRIF Predicted zscore
Set type: genes predicted for the term from their co-expression with genes already linked to it

Genes (110):
ahi1, ror2, wee1, foxj1a, piwil2, unga, caprin2, uhrf1, ezh2, nucleolin, fbl, smyd5, aspm, cfap53, sycp1, ctnna1, tmem67, prmt6, pak4, chd8, ccne1, eftud2, ddx39ab, chd7, ncaph,
irag2, cdc25b, plk1, tjp3, dvl2, ruvbl1, sass6, aurka, stk36, cdt1, ctcf, micall2b, cfap298, aldh1a2, pou5f3, vangl2, gsdf, avd, ncapd2, prpf8, racgap1, cetn4, daw1, dtl, ttll3,
hells, ruvbl2, drc4, cad, pgr, hcfc1a, snu13b, aggf1, gspt1l, ddx4, ctbp1, ttk, asz1, tor1, cnot8, gdf3, slc16a3b, tnpo2a, nolc1, kif17, nanog, llgl1, ssrp1a, lmo7b, cdc14aa,
cep72, ift56, esco2, ccnb1, ofd1, ctnnb2, ift54, dnaaf4, dmrt1, brca2, top2a, anln, rac1a, gtpbp3, smad5, rarab, pcna, gdf9, nusap1, epb41l5, smarca4a, prim1, cdk2, elavl2, hmmr,
med24, slc2a10, kif11, cenpw, sae1, ncln, sall4, ccnb2, micall2a, cdkl1
